# juvenile myelomonocytic leukemia

Organism: Drosophila melanogaster
Source: Alliance of Genome Resources disease annotations
Evidence codes: IEA electronic annotation

A myelodysplastic/myeloproliferative neoplasm that is characterized by the uncontrolled growth of monocytes.

Associated genes (6):
- Cbl (Cbl proto-oncogene): implicated via orthology, IEA based on CBL (Hsa)
- csw (corkscrew): implicated, CEC (P{UASp-csw.T73I}unspecified) PMID:32457793; CEA (P{UASp-csw.T73I}unspecified) PMID:19804763; CEA (P{UASp-csw.E76K}unspecified) PMID:19804763; 1 more | implicated via orthology, IEA based on PTPN11 (Hsa), Ptpn11 (Mmu)
- Graf (GTPase regulator associated with FAK): implicated via orthology, IEA based on ARHGAP26 (Hsa)
- hop (hopscotch): implicated via orthology, IEA based on JAK3 (Hsa)
- Nf1 (Neurofibromin 1): implicated via orthology, IEA based on NF1 (Hsa), Nf1 (Mmu)
- Ras85D (Ras oncogene at 85D): implicated via orthology, IEA based on Kras (Mmu)

Identifier: DOID:0050458
Synonyms: JMML; juvenile chronic myelogenous leukemia; juvenile myelomonocytic leukemias
Parent terms: is a myelodysplastic/myeloproliferative neoplasm; is a myeloid leukemia
